positive regulation of macromolecule biosynthetic process
Homo sapiens, miEAA, miRPathDB GO Biological process mature

microRNAs (184):
hsa-let-7a-3p, hsa-let-7a-5p, hsa-let-7b-5p, hsa-let-7c-3p, hsa-let-7c-5p, hsa-let-7f-1-3p, hsa-let-7f-2-3p, hsa-let-7g-3p, hsa-miR-100-5p, hsa-miR-101-3p, hsa-miR-103a-3p, hsa-miR-106a-5p, hsa-miR-106b-5p, hsa-miR-107, hsa-miR-10a-3p, hsa-miR-10b-5p, hsa-miR-1178-5p, hsa-miR-1179, hsa-miR-1181, hsa-miR-1185-1-3p, hsa-miR-1185-2-3p, hsa-miR-1207-5p, hsa-miR-124-3p, hsa-miR-125a-5p, hsa-miR-125b-5p,
hsa-miR-126-3p, hsa-miR-1277-5p, hsa-miR-128-1-5p, hsa-miR-128-3p, hsa-miR-1296-5p, hsa-miR-130a-3p, hsa-miR-130b-3p, hsa-miR-133a-3p, hsa-miR-133b, hsa-miR-134-5p, hsa-miR-135a-5p, hsa-miR-135b-5p, hsa-miR-138-5p, hsa-miR-139-5p, hsa-miR-140-5p, hsa-miR-141-3p, hsa-miR-144-3p, hsa-miR-145-5p, hsa-miR-146a-5p, hsa-miR-146b-5p, hsa-miR-148a-3p, hsa-miR-149-5p, hsa-miR-153-3p, hsa-miR-155-5p, hsa-miR-15a-5p,
hsa-miR-15b-5p, hsa-miR-16-5p, hsa-miR-17-3p, hsa-miR-17-5p, hsa-miR-181a-5p, hsa-miR-181b-5p, hsa-miR-182-5p, hsa-miR-184, hsa-miR-185-5p, hsa-miR-186-5p, hsa-miR-187-3p, hsa-miR-18a-5p, hsa-miR-1908-3p, hsa-miR-190a-3p, hsa-miR-195-5p, hsa-miR-196b-5p, hsa-miR-198, hsa-miR-199a-3p, hsa-miR-199a-5p, hsa-miR-19a-3p, hsa-miR-19b-3p, hsa-miR-200a-3p, hsa-miR-200a-5p, hsa-miR-200b-3p, hsa-miR-200b-5p,
hsa-miR-200c-3p, hsa-miR-203a-3p, hsa-miR-204-5p, hsa-miR-205-5p, hsa-miR-206, hsa-miR-20a-5p, hsa-miR-20b-5p, hsa-miR-21-5p, hsa-miR-212-3p, hsa-miR-214-3p, hsa-miR-218-5p, hsa-miR-22-3p, hsa-miR-221-3p, hsa-miR-223-3p, hsa-miR-2277-5p, hsa-miR-23b-3p, hsa-miR-24-3p, hsa-miR-25-3p, hsa-miR-26a-5p, hsa-miR-27a-3p, hsa-miR-27b-3p, hsa-miR-296-3p, hsa-miR-296-5p, hsa-miR-29a-3p, hsa-miR-29b-3p,
hsa-miR-29c-3p, hsa-miR-300, hsa-miR-302a-5p, hsa-miR-30a-5p, hsa-miR-30b-5p, hsa-miR-30c-5p, hsa-miR-30d-5p, hsa-miR-31-5p, hsa-miR-3144-5p, hsa-miR-3153, hsa-miR-3175, hsa-miR-3177-3p, hsa-miR-320c, hsa-miR-324-5p, hsa-miR-326, hsa-miR-33a-5p, hsa-miR-34a-3p, hsa-miR-34a-5p, hsa-miR-34b-5p, hsa-miR-34c-5p, hsa-miR-365a-3p, hsa-miR-378a-3p, hsa-miR-381-3p, hsa-miR-410-3p, hsa-miR-422a,
hsa-miR-423-5p, hsa-miR-424-5p, hsa-miR-425-3p, hsa-miR-4256, hsa-miR-4278, hsa-miR-429, hsa-miR-4467, hsa-miR-451a, hsa-miR-452-5p, hsa-miR-4675, hsa-miR-4700-5p, hsa-miR-4720-3p, hsa-miR-4741, hsa-miR-4761-3p, hsa-miR-4804-3p, hsa-miR-484, hsa-miR-486-3p, hsa-miR-491-5p, hsa-miR-494-3p, hsa-miR-495-3p, hsa-miR-497-5p, hsa-miR-5011-5p, hsa-miR-503-5p, hsa-miR-519a-3p, hsa-miR-519c-3p,
hsa-miR-524-5p, hsa-miR-543, hsa-miR-548l, hsa-miR-5688, hsa-miR-574-3p, hsa-miR-604, hsa-miR-6083, hsa-miR-615-3p, hsa-miR-624-3p, hsa-miR-656-3p, hsa-miR-6733-5p, hsa-miR-6739-5p, hsa-miR-675-5p, hsa-miR-6777-5p, hsa-miR-6789-5p, hsa-miR-6820-5p, hsa-miR-6835-3p, hsa-miR-6838-5p, hsa-miR-6853-5p, hsa-miR-6885-5p, hsa-miR-6889-5p, hsa-miR-744-5p, hsa-miR-762, hsa-miR-8485, hsa-miR-9-3p,
hsa-miR-9-5p, hsa-miR-92a-1-5p, hsa-miR-92a-2-5p, hsa-miR-92a-3p, hsa-miR-93-5p, hsa-miR-95-5p, hsa-miR-98-3p, hsa-miR-98-5p, hsa-miR-99a-5p
